Organism: Homo sapiens
Source: Probes & Drugs

Targets (4):
- OPRM1 (opioid receptor mu 1): biochemical pActivity 7.09; cellular pActivity 8.47
- OPRD1 (opioid receptor delta 1): biochemical pActivity 7.58; cellular pActivity 8.49
- CCKBR (cholecystokinin B receptor): cellular pActivity 5.03
- CCKAR (cholecystokinin A receptor): cellular pActivity 5.0

Compound: PD185571
